TRICLOCARBAN
Homo sapiens, Probes & Drugs

Targets (17):
- ADORA3 (adenosine A3 receptor): biochemical pActivity 5.68
- ADRA1A (adrenoceptor alpha 1A): cellular pActivity 5.61
- CHRM1 (cholinergic receptor muscarinic 1): cellular pActivity 6.15
- EPHX1 (epoxide hydrolase 1): biochemical pActivity 6.92
- EPHX2 (epoxide hydrolase 2): biochemical pActivity 7.89
- FABI: antagonist
- HTT (huntingtin): biochemical pActivity 4.95
- KMT2A (lysine methyltransferase 2A): biochemical pActivity 5.5
- LMNA (lamin A/C): biochemical pActivity 4.95
- MEN1 (menin 1): biochemical pActivity 5.5
- NLRP3 (NLR family pyrin domain containing 3): biochemical pActivity 5.96
- NPC1 (NPC intracellular cholesterol transporter 1): biochemical pActivity 5.25
- OPRM1 (opioid receptor mu 1): biochemical pActivity 5.31
- PDE3A (phosphodiesterase 3A): biochemical pActivity 4.94
- PDE4A (phosphodiesterase 4A): biochemical pActivity 4.59
- RORC (RAR related orphan receptor C): biochemical pActivity 4.45
- SLC6A2 (solute carrier family 6 member 2): biochemical pActivity 6.06
